PFOCR Pathways 2023
Organism: Homo sapiens
Source: Enrichr
Each entry lists genes read from a pathway figure of a published paper.

EGF, BRAF, GRB2, RALGDS, EGFR (PMC3129504 F2)
UVRAG, TLR9, TLR7, ATG14, ATG13, TLR3 (PMC3130144 F6)
IRS1, IRS2, EGFR, IGF1R, RAF1 (PMC3130335 S1)
SOCS3, POMC, IRS2, STAT3, NPY, PDE3B, JAK2 (PMC3130491 F4)
MYD88, BCR, TRAF6, IRAK1, IRAK4, TLR3, EDAR (PMC3131061 F1)
PTEN, PDCD4, RICTOR, PDK1, MTOR (PMC3131451 F1)
E2F1, MRE11, BAX, ATM, BRCA1, RAD50, MDM2 (PMC3132181 F1)
CASP9, RHEB, BAD, PTEN, TSC2, TSC1, PDK1, MDM2 (PMC3132554 F2)
VHL, CUL2, TGFA, F2, HIF1A, EGFR (PMC2686112 F1)
TG, STIM1, APC, ORAI1, TRPM7 (PMC3133616 F4)
SEMA3A, TRPC6, DCC, MAG, BDNF, TRPC3, TRPC1, NGF (PMC3133775 F2)
LFNG, SHH, DBX1, OLIG2, FOXN4 (PMC3133912 F8)
MYD88, TRAF6, IRF3, TIRAP, TLR4 (PMC7934812 F2)
GPX1, SESN1, GAMT, GLS2, TIGAR, CAT, SCO2, SESN2 (PMC3135641 F1)
RHEB, PTEN, IGF1, PDK1, MDM2 (PMC3135645 F1)
MYC, BAX, ATM, BMI1, ATR, MDM2 (PMC3135646 F1)
TES, GALE, GBA1, AGA, PRKACA (PMC3948775 F9)
RHEB, PTEN, TSC2, TSC1, MDM2 (PMC3136877 F1)
ATG3, EGR1, ATG4B, ATG7, ATG5, ATG12 (PMC3137145 F3)
RHEB, TSC2, TSC1, DEPTOR, MTOR (PMC3137149 F1)
BOC, SMO, SUFU, PTCH1, GLI2, KIF7 (PMC3137255 F2)
GSK3B, APC, AXIN2, AXIN1, TNKS2 (PMC3137710 F2)
BCR, CD74, FAS, IFNG, BCL2, BID (PMC3542954 F1)
SON, STAT3, PTEN, GRB2, MTOR, EGFR, KIN (PMC3138369 F1)
SRC, EGF, STAT3, IL6R, GRB2, MTOR, EGFR, IGF1R (PMC3138532 F1)
LYN, IK, RHEB, BTK, MTOR (PMC3138544 F1)
SMAD3, SMAD2, APC, SMAD4, PTEN, MTOR, MDM2 (PMC3138675 F2)
GSK3B, APC, ILK, MAP1B, SRA1, TIAM1, CDC42, NUMB (PMC6674748 F2)
SRC, DAPK1, BAD, ILK, BMF, FYN, GRB2, PDK1 (PMC3139189 F2)
SRC, CASP9, DIABLO, BAD, CASP3, BMF (PMC3139189 F3)
PDHA2, PDHA1, PDHB, APBA2, MAEA, C2 (PMC7486775 F1)
ACE, ELL, MET, CIT, TYR (PMC3141028 F4)
CXCR4, XIAP, TNF, MMP9, VCAM1, ICAM1 (PMC3141288 F3)
PPIA, IFNG, FST, LTB, FRK (PMC3141633 F3)
ELF2, RPS6, IGF1, EEF2, PLD1, MTOR (PMC3309175 F7)
PPARA, DGAT2, ELOVL6, SHBG, APOB (PMC3142070 F4)
GSK3B, BAD, PTEN, RAC1, PDK1, MTOR, LPA, MDM2 (PMC3142564 F1)
CR1, CD4, APC, NOD1, LTA, NOD2 (PMC3142627 F1)
SMAD5, SMAD4, ID1, TMPRSS6, SMAD1, HFE, SMAD7, BMP6 (PMC3142910 F5)
CD86, LCK, CD4, CD80, CD28, CTLA4, GRB2 (PMC5883082 F1)
